Organism: Homo sapiens
Source: LncTarD

Negatively regulated targets (2):
- miR-22-3p: Gastric cancer, interact with protein;histone modification, cancer progression(+);PI3K/AKT signaling pathway(+); PMID 34608273
- MIR320A (microRNA 320a): Gastric cancer, interact with protein;histone modification, cancer progression(+);PI3K/AKT signaling pathway(+); PMID 34608273

Regulator (lncRNA or gene): THAP7-AS2
